Set: nonsurvivors
Species: Homo sapiens
Database: Harmonizome dataset GeneRIF Biological Term Annotations
Set type: biological term
Association: gene-biological term associations from literature-supported statements describing functions of genes
Measurement: association by literature curation

Genes (16):
- ADRB2 (adrenoceptor beta 2)
- AVP (arginine vasopressin)
- C3 (complement C3)
- CPB2 (carboxypeptidase B2)
- IGKC (immunoglobulin kappa constant)
- IGL (immunoglobulin lambda locus)
- IL18 (interleukin 18)
- IL6 (interleukin 6)
- LEPQTL1 (Leptin, serum levels of)
- LEPR (leptin receptor)
- MMP8 (matrix metallopeptidase 8)
- NPPB (natriuretic peptide B)
- PROC (protein C, inactivator of coagulation factors Va and VIIIa)
- ST2 (suppression of tumorigenicity 2)
- TP53 (tumor protein p53)
- VEGFA (vascular endothelial growth factor A)
